# skeletal muscle satellite cell differentiation

Organism: Danio rerio
Source: Gene Ontology annotations
Aspect: biological process
Evidence codes: IMP mutant phenotype

The process in which a relatively unspecialized cell acquires specialized features of a satellite cell.

Genes annotated directly (1):
- fhl1a (four and a half LIM domains 1a): acts upstream of or within, IMP PMID:29521230

Identifier: GO:0014816
Parent terms: is a skeletal muscle cell differentiation
